Organism: Homo sapiens
Source: Harmonizome dataset HMDB Metabolites of Enzymes
Set type: metabolite
Association: protein-metabolite associations by manual literature curation
Measurement: association by literature curation

Genes (43):
CD1B, PIGQ, PIGL, GBA2, GBGT1, ST3GAL5, PIGG, PIGM, PIGB, PIGZ, ST8SIA1, B3GALT5, LBP, CPTP, GPAA1, PIGS, PIGC, PIGW, B3GNT5, PIGU, GLTP, PIGY, PIGA, PIGH, NEU3,
PIGK, PIGT, GLTPD2, PIGN, PIGX, PLEKHA8P1, B3GALT4, PLEKHA8, CD1A, CD1D, PIGV, CD1C, PIGO, PIGP, CD1E, GM2A, NPC2, PIGF

Gene set: Ganglioside GM1 (d18:0/26:0)
Link: http://www.hmdb.ca/metabolites/HMDB11888
